EMP2 (Homo sapiens): relations recorded in curated interaction databases

EMP2 interacts with AHCY (IntAct) [PMID 28877994]; CTTN (IntAct) [PMID 28877994]; EPM2AIP1 (BioGRID) [PMID 12782127]; GLP1R (BioGRID) [PMID 26272612]; HDAC6 (BioGRID) [PMID 35676659]; NAPA (IntAct) [PMID 28877994]; NAPG (IntAct) [PMID 28877994]; PHGDH (IntAct) [PMID 28877994]; PLEKHA7 (IntAct) [PMID 28877994]; RPN1 (IntAct) [PMID 28877994]; RPRD1B (IntAct) [PMID 28877994]; RPSA (IntAct) [PMID 28877994]; RRBP1 (IntAct) [PMID 28877994]; RSPRY1 (IntAct) [PMID 28877994]; SAFB (IntAct) [PMID 28877994]; SDC4 (IntAct) [PMID 28877994]; SEC13 (IntAct) [PMID 28877994]; SEC23A (IntAct) [PMID 28877994]; SEC23B (IntAct) [PMID 28877994]; SEC24C (IntAct) [PMID 28877994]; SEH1L (IntAct) [PMID 28877994]; SEMA7A (IntAct) [PMID 28877994]; SEPHS1 (IntAct) [PMID 28877994]; SEPTIN2 (IntAct) [PMID 28877994]; SEPTIN7 (IntAct) [PMID 28877994].
EMP2 interacts with SERPINH1 (IntAct) [PMID 28877994]; SET (IntAct) [PMID 28877994]; SETD1A (IntAct) [PMID 28877994]; SF1 (IntAct) [PMID 28877994]; SFPQ (IntAct) [PMID 28877994]; SGF29 (IntAct) [PMID 28877994]; SGTA (IntAct) [PMID 28877994]; SH3GL1 (IntAct) [PMID 28877994]; SH3KBP1 (IntAct) [PMID 28877994]; SHKBP1 (IntAct) [PMID 28877994]; SIPA1L3 (IntAct) [PMID 28877994]; SLBP (IntAct) [PMID 28877994]; SMN1 (IntAct) [PMID 28877994]; SMN2 (IntAct) [PMID 28877994]; SMTN (IntAct) [PMID 28877994]; SNRNP70 (IntAct) [PMID 28877994]; SNW1 (IntAct) [PMID 28877994]; SNX9 (IntAct) [PMID 28877994]; SORBS1 (IntAct) [PMID 28877994]; SORBS2 (IntAct) [PMID 28877994]; SPINT1 (IntAct) [PMID 28877994]; SPTAN1 (IntAct) [PMID 28877994]; SPTBN1 (IntAct) [PMID 28877994]; SQSTM1 (IntAct) [PMID 28877994]; SRC (IntAct) [PMID 28877994].
EMP2 interacts with SRRM2 (IntAct) [PMID 28877994]; SRRT (IntAct) [PMID 28877994]; SSR1 (IntAct) [PMID 28877994]; STOML2 (IntAct) [PMID 28877994]; STON2 (IntAct) [PMID 28877994].